Organism: Mus musculus
Source: MSigDB 2026.2.Mm, GO molecular function

Members (23):
- Eci3 (enoyl-Coenzyme A delta isomerase 3)
- Gsta3 (glutathione S-transferase, alpha 3)
- Ebp (EBP cholestenol delta-isomerase)
- Hsd3b6 (hydroxy-delta-5-steroid dehydrogenase, 3 beta- and steroid delta-isomerase 6)
- Gsta2 (glutathione S-transferase, alpha 2 (Yc2))
- Idi2 (isopentenyl-diphosphate delta isomerase 2)
- Hsd3b3 (hydroxy-delta-5-steroid dehydrogenase, 3 beta- and steroid delta-isomerase 3)
- Hsd3b1 (hydroxy-delta-5-steroid dehydrogenase, 3 beta- and steroid delta-isomerase 1)
- Hsd3b5 (hydroxy-delta-5-steroid dehydrogenase, 3 beta- and steroid delta-isomerase 5)
- Echs1 (enoyl Coenzyme A hydratase, short chain, 1, mitochondrial)
- Eci1 (enoyl-Coenzyme A delta isomerase 1)
- Hsd3b4 (hydroxy-delta-5-steroid dehydrogenase, 3 beta- and steroid delta-isomerase 4)
- Idi1 (isopentenyl-diphosphate delta isomerase)
- Hsd3b2 (hydroxy-delta-5-steroid dehydrogenase, 3 beta- and steroid delta-isomerase 2)
- Dct (dopachrome tautomerase)
- Eci2 (enoyl-Coenzyme A delta isomerase 2)
- Ehhadh (enoyl-Coenzyme A, hydratase/3-hydroxyacyl Coenzyme A dehydrogenase)
- Ebpl (emopamil binding protein-like)
- Ech1 (enoyl coenzyme A hydratase 1, peroxisomal)
- Mif (macrophage migration inhibitory factor (glycosylation-inhibiting factor))
- Gsta1 (glutathione S-transferase, alpha 1 (Ya))
- Hsd3b9 (hydroxy-delta-5-steroid dehydrogenase, 3 beta- and steroid delta-isomerase 9)
- Gsta5 (glutathione S-transferase alpha 5)

Set: GOMF_INTRAMOLECULAR_OXIDOREDUCTASE_ACTIVITY_TRANSPOSING_C_C_BONDS
intramolecular oxidoreductase activity, transposing C=C bonds
Exact source: GO:0016863
